Organism: Homo sapiens
Source: Rat Genome Database disease ontology annotations
Evidence codes: IAGP association of genotype and phenotype

Genes annotated directly (4):
- MECOM (MDS1 and EVI1 complex locus): IAGP from ClinVar
- LATS2 (large tumor suppressor kinase 2): IAGP from ClinVar
- TRAF7 (TNF receptor associated factor 7): IAGP PMID:30171198
- LATS1 (large tumor suppressor kinase 1): IAGP from ClinVar

Disease: peritoneal mesothelioma
A peritoneum cancer that develops from cells of the mesothelium and is located in the peritoneum.
Identifier: DOID:1788
Synonyms: advanced malignant mesothelioma of peritoneum; advanced malignant peritoneal mesothelioma; malignant mesothelioma of peritoneum; malignant peritoneal mesothelioma
Parent terms: is a peritoneum cancer; is a malignant mesothelioma
